Sleep Deprivation
Rattus norvegicus, Rat Genome Database disease ontology annotations

The state of being deprived of sleep under experimental conditions, due to life events, or from a wide variety of pathophysiologic causes such as medication effect, chronic illness, psychiatric illness, or sleep disorder.

Identifier: DOID:9007980
Synonyms: Insufficient Sleep Syndrome; Insufficient Sleep Syndromes; REM Sleep Deprivation; REM Sleep Deprivations; Sleep Deprivations; Sleep Fragmentation
Parent terms: is a Dyssomnias
Evidence codes: IEP expression pattern; ISO sequence orthology

Genes annotated directly (21):
- Nrgn (neurogranin): IEP PMID:7583240
- Gsr (glutathione-disulfide reductase): IEP PMID:21621560
- Drd1 (dopamine receptor D1): IEP PMID:25433096
- Ptgs2 (prostaglandin-endoperoxide synthase 2): ISO PMID:18077435
- Jph3 (junctophilin 3): ISO PMID:18077435
- Ptgs1 (prostaglandin-endoperoxide synthase 1): ISO from CTD PMID:16343605
- Ngb (neuroglobin): IEP PMID:23262504
- Eef2 (eukaryotic translation elongation factor 2): IEP PMID:22917528
- Npy (neuropeptide Y): IEP PMID:16210372
- Bace1 (beta-secretase 1): IEP PMID:28455102
- Grin2b (glutamate ionotropic receptor NMDA type subunit 2B): IEP PMID:20237303
- Cst3 (cystatin C): IEP PMID:17027151
- Nampt (nicotinamide phosphoribosyltransferase): IEP PMID:28860003
- Bdnf (brain-derived neurotrophic factor): treatment, IEP PMID:25450575
- Ctsh (cathepsin H): IEP PMID:17027151
- Map2k4 (mitogen activated protein kinase kinase 4): IEP PMID:23859770
- Crh (corticotropin releasing hormone): IEP PMID:16210372
- Mir223 (microRNA 223): IEP PMID:30225174
- Dlat (dihydrolipoamide S-acetyltransferase): IEP PMID:16923172
- Cttn (cortactin): IEP PMID:16533564
- Pomc (proopiomelanocortin): IEP PMID:16210372
